Organism: Homo sapiens
Source: Enrichr library GeDiPNet 2023
Set type: genes associated with a disease
Resource: http://gedipnet.bicnirrh.res.in/

Genes (91):
IL1A, APOC3, TNFRSF1B, NR5A2, SCARB1, CD14, TM6SF2, GATAD2A, ABCB4, PEMT, GSTM1, LAMA1, FOLR2, ALDH4A1, PARVB, PNPLA3, PPARD, IKBKG, NFE2L2, CYP17A1, ALDH2, GCKR, ERBB4, FDFT1, ALDH1B1,
PWWP3A, XBP1, PPARA, CREB5, TRIB3, AHCY, EIF2AK1, ALDH1A1, CAT, TP63, ADH1A, GNMT, ADIPOQ, NR1H4, CYP2E1, KLB, IL4, PRKACA, SERPINB2, ADH4, CPT1A, RAG2, GSTP1, SREBF1, GSTA1,
CRACR2A, FGF21, SAMM50, PTPRD, PRF1, CSF2, STC2, LEP, LIF, ABCC2, RDX, SP4, ACE, LDLR, PRKCD, JAK2, AHR, NQO1, COL13A1, FAS, IL3, PRKCE, DDX60L, F2, TGFB1,
CYP1A2, SIRT1, GSTT1, PDK4, PTEN, ADH1B, PLPP7, EHBP1L1, VLDLR, MMP1, ZNF512, B3GAT1, NCAN, OSBPL5, ACTR5, PRKCA

Gene list: Non-Alcoholic Fatty Liver Disease
